Relations of Homo sapiens ING1 in curated interaction databases, through Pathway Commons

ING1 interacts with A2M (HPRD) [PMID 12890555]; ACTC1 (BioGRID) [PMID 30890647]; ACTL6A (BioGRID) [PMID 11784859, 35831314]; AR (IntAct/BioGRID) [PMID 33640491]; ARFIP2 (BioGRID) [PMID 33961781]; ARID1A (BioGRID) [PMID 11784859, 35831314]; ARID4A (BioGRID) [PMID 33961781]; ARID4B (BioGRID) [PMID 33961781, 35831314]; ASAH1 (BioGRID) [PMID 33961781]; ATF2 (BIND) [PMID 15546613]; ATRX (BioGRID) [PMID 33961781]; BAHCC1 (BioGRID) [PMID 33961781]; BRMS1 (BioGRID/HPRD) [PMID 15451426, 33961781]; BRMS1L (BioGRID/HPRD) [PMID 15451426, 33961781]; CAMSAP3 (BioGRID) [PMID 33961781]; CDKN2A (BioGRID) [PMID 19085961]; CEBPB (BIND) [PMID 16054042]; CEBPG (BIND) [PMID 16054042]; CIC (BioGRID) [PMID 29844126]; COPS2 (BioGRID) [PMID 17929852]; CREBBP (BioGRID) [PMID 12015309]; CTRL (IntAct) [PMID 18388957]; CUL4A (BioGRID) [PMID 34786051]; DCAF6 (BioGRID) [PMID 33961781]; DDX39A (BioGRID) [PMID 32393512].
ING1 interacts with DKK2 (BioGRID) [PMID 33961781]; DMAP1 (BioGRID/HPRD) [PMID 14665632]; DSG1 (HPRD) [PMID 15140227]; E2F1 (BIND) [PMID 11799067]; E2F4 (BIND) [PMID 11799067, 15525513, 15782160]; ELAVL1 (BioGRID) [PMID 19322201]; ELF2 (IntAct/BioGRID) [PMID 35140242]; EP300 (BioGRID/HPRD) [PMID 12015309, 35831314]; ERC1 (BioGRID) [PMID 33961781]; ESR1 (BioGRID) [PMID 14630091]; EXOC4 (IntAct/BioGRID) [PMID 32296183]; EZH2 (BioGRID) [PMID 27634302]; FHL2 (BioGRID) [PMID 33961781]; FOXK1 (BioGRID) [PMID 33961781]; FOXK2 (IntAct/BioGRID) [PMID 25609649, 33961781]; GATAD1 (BioGRID) [PMID 26841866]; H3C13 (BioGRID) [PMID 18533182]; H3C14 (BioGRID) [PMID 18533182]; H3C15 (BioGRID) [PMID 18533182]; H4C1 (BioGRID) [PMID 30804502]; H4C11 (BioGRID) [PMID 30804502]; H4C12 (BioGRID) [PMID 30804502]; H4C13 (BioGRID) [PMID 30804502]; H4C14 (BioGRID) [PMID 30804502]; H4C15 (BioGRID) [PMID 30804502].
ING1 interacts with H4C16 (BioGRID) [PMID 30804502]; H4C2 (BioGRID) [PMID 30804502]; H4C3 (BioGRID) [PMID 30804502]; H4C4 (BioGRID) [PMID 30804502]; H4C5 (BioGRID) [PMID 30804502]; H4C6 (BioGRID) [PMID 30804502]; H4C8 (BioGRID) [PMID 30804502]; H4C9 (BioGRID) [PMID 30804502]; HDAC1 (IntAct/BioGRID/HPRD) [PMID 11118440, 11784859, 12015309, 15451426, 18193082, 23752268 and 3 more]; HDAC2 (IntAct/BioGRID/HPRD) [PMID 11118440, 11784859, 15451426, 26949739, 33961781, 35831314]; HIF1A (BioGRID) [PMID 25611387]; HNF1B (IntAct/BioGRID) [PMID 35140242]; HNF4A (IntAct/BioGRID) [PMID 35140242]; ING3 (BioGRID) [PMID 33961781]; JUN (BIND) [PMID 15546613]; KAT2B (BioGRID/HPRD) [PMID 12015309]; KLF12 (IntAct/BioGRID) [PMID 35140242]; KLF15 (IntAct/BioGRID) [PMID 35140242]; KLF16 (IntAct/BioGRID) [PMID 35140242]; KLF3 (IntAct/BioGRID) [PMID 35140242]; KLF9 (IntAct/BioGRID) [PMID 35140242]; KPNA2 (BioGRID) [PMID 18655775]; KPNB1 (BioGRID) [PMID 18655775]; LMNA (BioGRID) [PMID 18836436]; MAX (BIND) [PMID 12808131].
ING1 interacts with MRGBP (IntAct/BioGRID/HPRD) [PMID 12963728]; MYC (BIND) [PMID 12808131, 15944709]; NANOG (BioGRID) [PMID 26687479]; NQO1 (IntAct/BioGRID/HPRD) [PMID 18388957]; NRF1 (BIND) [PMID 15525513]; PAX6 (IntAct/BioGRID) [PMID 35140242]; PCLAF (BioGRID) [PMID 16288740]; PCNA (DIP/BioGRID/HPRD) [PMID 11682605, 16288740, 35831314]; POLR2A (BIND) [PMID 15899964]; RBBP4 (BioGRID/HPRD) [PMID 11118440, 11784859, 15451426, 33961781, 35831314]; RBBP7 (IntAct/BioGRID/HPRD) [PMID 11784859, 15451426, 26186194, 28514442, 33961781, 35831314]; RBL2 (BIND) [PMID 15525513]; RBP1 (BioGRID/HPRD) [PMID 11118440, 15451426]; SALL2 (BioGRID) [PMID 33961781]; SALL3 (BioGRID) [PMID 33961781]; SAP130 (BioGRID) [PMID 33961781]; SAP18 (BioGRID) [PMID 35831314]; SAP30 (IntAct/BioGRID/HPRD) [PMID 11118440, 11784859, 15451426, 26496610, 33961781, 35831314]; SAP30L (BioGRID) [PMID 33961781]; SCLT1 (BioGRID) [PMID 33961781]; SERPINA1 (HPRD) [PMID 12890555]; SFN (IntAct/BioGRID/HPRD) [PMID 16581770]; SGF29 (BioGRID) [PMID 33961781]; SIN3A (BioGRID/HPRD) [PMID 11118440, 11784859, 15451426, 33961781, 35831314]; SIN3B (BioGRID) [PMID 33961781].
ING1 interacts with SINHCAF (IntAct/BioGRID) [PMID 22865885, 28514442, 33961781]; SIRT1 (BioGRID) [PMID 18193082]; SIRT2 (BioGRID) [PMID 14522900]; SMARCA4 (BioGRID/HPRD) [PMID 11784859, 35831314]; SMARCB1 (BioGRID) [PMID 11784859, 35831314]; SMARCC1 (BioGRID/HPRD) [PMID 11784859, 35831314]; SMARCC2 (BioGRID) [PMID 11784859, 35831314]; SMARCD1 (BioGRID) [PMID 11784859]; SMURF1 (IntAct/BioGRID) [PMID 20621832]; SOX2 (IntAct/BioGRID) [PMID 35140242]; SOX6 (IntAct/BioGRID) [PMID 35140242]; SP7 (IntAct/BioGRID) [PMID 35140242]; SUDS3 (BioGRID) [PMID 33961781]; TAF1 (BIND) [PMID 12808131, 15899964]; TBXT (IntAct/BioGRID) [PMID 35140242]; TGIF2LX (BioGRID) [PMID 33961781]; TNRC18 (BioGRID) [PMID 33961781]; TP53 (BIND/BioGRID/HPRD) [PMID 9440695, 12208736, 19085961]; TRRAP (BioGRID) [PMID 12015309]; UBC (IntAct/BioGRID) [PMID 18388957, 21731648]; USF2 (BioGRID) [PMID 33961781]; USP7 (BioGRID) [PMID 21731648]; WASHC2C (BioGRID) [PMID 33961781]; YWHAB (IntAct/BioGRID/HPRD) [PMID 16581770]; YWHAE (IntAct/BioGRID/HPRD) [PMID 16581770].
ING1 interacts with YWHAG (IntAct/BioGRID/HPRD) [PMID 16581770]; YWHAH (IntAct/BioGRID/HPRD) [PMID 16581770]; YWHAQ (IntAct/BioGRID/HPRD) [PMID 16581770]; YWHAZ (IntAct/BioGRID/HPRD) [PMID 16581770]; ZRANB1 (BioGRID) [PMID 35944360]; ZWINT (BioGRID) [PMID 33961781].
ING1 is in a complex with ACTL6A (CORUM) [PMID 11784859]; ARID1A (CORUM) [PMID 11784859]; ARID4A (IntAct) [PMID 11238380, 14559996, 14681455, 20142042, 24189169, 33800128]; ARID4B (IntAct/CORUM) [PMID 11238380, 11784859, 14559996, 14681455, 20142042, 24189169 and 1 more]; BRMS1 (IntAct) [PMID 11238380, 14559996, 14681455, 20142042, 24189169, 33800128]; BRMS1L (IntAct) [PMID 11238380, 14559996, 14681455, 20142042, 24189169, 33800128]; EP300 (CORUM) [PMID 12015309]; HDAC1 (IntAct/CORUM) [PMID 11238380, 11784859, 12015309, 14559996, 14681455, 20142042 and 2 more]; HDAC2 (IntAct/CORUM) [PMID 11238380, 11784859, 14559996, 14681455, 20142042, 24189169 and 1 more]; ING2 (IntAct) [PMID 11238380, 14559996, 14681455, 20142042, 24189169, 33800128]; OGT (IntAct) [PMID 11238380, 14559996, 14681455, 20142042, 24189169, 33800128]; PCLAF (CORUM) [PMID 16288740]; PCNA (CORUM) [PMID 11682605, 12015309]; RBBP4 (IntAct/CORUM) [PMID 11238380, 11784859, 14559996, 14681455, 20142042, 24189169 and 1 more]; RBBP7 (IntAct/CORUM) [PMID 11238380, 11784859, 14559996, 14681455, 20142042, 24189169 and 1 more]; SAP130 (IntAct) [PMID 11238380, 14559996, 14681455, 20142042, 24189169, 33800128]; SAP18 (CORUM) [PMID 11784859]; SAP30 (IntAct/CORUM) [PMID 11238380, 11784859, 14559996, 14681455, 20142042, 24189169 and 1 more]; SAP30L (IntAct) [PMID 11238380, 14559996, 14681455, 20142042, 24189169, 33800128]; SIN3A (IntAct/CORUM) [PMID 11238380, 11784859, 14559996, 14681455, 20142042, 24189169 and 1 more]; SIN3B (IntAct) [PMID 11238380, 14559996, 14681455, 20142042, 24189169, 33800128]; SINHCAF (IntAct) [PMID 11238380, 14559996, 14681455, 20142042, 24189169, 33800128]; SMARCA4 (CORUM) [PMID 11784859]; SMARCB1 (CORUM) [PMID 11784859]; SMARCC1 (CORUM) [PMID 11784859].
ING1 is in a complex with SMARCC2 (CORUM) [PMID 11784859]; SMARCD1 (CORUM) [PMID 11784859]; SUDS3 (IntAct) [PMID 11238380, 14559996, 14681455, 20142042, 24189169, 33800128]; TET1 (IntAct) [PMID 11238380, 14559996, 14681455, 20142042, 24189169, 33800128].